Relations of Homo sapiens TMEM190 in MSigDB transcription factor motif sets, through Pathway Commons

TMEM190 has its expression controlled by ITGAL.